Organism: Mus musculus
Source: miEAA, miRPathDB GO Molecular function mature

microRNAs (7):
- mmu-miR-125b-2-3p
- mmu-miR-148a-3p
- mmu-miR-148b-3p
- mmu-miR-152-3p
- mmu-miR-1960
- mmu-miR-201-5p
- mmu-miR-3093-3p

microRNA set: lipase activity
